resistance to chemicals: decreased (copper(2+))
Candida albicans SC5314, Candida Genome Database phenotype annotations

Parent terms: is a resistance to chemicals: decreased

Genes whose perturbation gives this phenotype (3):
- INP51 (phosphoinositide 5-phosphatase): null, homozygous diploid, classical genetics PMID:38776129
- INP52: null, homozygous diploid, classical genetics PMID:38776129
- INP54: null, homozygous diploid, classical genetics PMID:38776129
